Organism: Homo sapiens
Source: Enrichr library Rummagene kinases
Set type: gene sets mined from supplementary tables of open-access papers
Resource: https://rummagene.com/

Genes (64):
ACP5, ANGPTL8, AP1M2, ATG4D, CARM1, CCDC159, CDC37, CDKN2D, CNN1, DNM2, DNMT1, DOCK6, ECSIT, ELAVL3, ELOF1, EPOR, FDX2, ICAM1, ICAM4, ICAM5, ILF3, KANK2, KEAP1, KRI1, LDLR,
MRPL4, ODAD3, PDE4A, PLPPR2, PRKCSH, QTRT1, RAB3D, RAVER1, RGL3, S1PR2, S1PR5, SLC44A2, SMARCA4, SPC24, SWSAP1, TIMM29, TMED1, TMEM205, TYK2, YIPF2, ZGLP1, ZNF117, ZNF124, ZNF136, ZNF333,
ZNF490, ZNF595, ZNF653, ZNF670, ZNF708, ZNF709, ZNF716, ZNF718, ZNF726, ZNF728, ZNF732, ZNF791, ZNF878, ZNF90

Gene set: PMC5189935-pmed.1002201.s013.xlsx-HR HER2- Deletion-19P13 2 ERBB2
Study: PMC5189935
